Organism: Bos taurus
Source: Gene Ontology annotations
Aspect: cellular component
Evidence codes: IBA biological aspect of ancestor; IDA direct assay; IEA electronic annotation; ISS sequence or structural similarity

Genes annotated directly (12):
- BLOC1S1 (biogenesis of lysosomal organelles complex 1 subunit 1): part of, IEA; ISS; IBA
- BLOC1S2 (biogenesis of lysosomal organelles complex 1 subunit 2): part of, IBA; IEA
- BLOC1S6 (biogenesis of lysosomal organelles complex 1 subunit 6): part of, ISS; IBA; IEA
- A0AAA9S3Z6: part of, IEA
- SNAP25 (synaptosome associated protein 25): colocalizes with, IDA PMID:19546860
- KXD1 (KxDL motif containing 1): colocalizes with, ISS
- BLOC1S5 (biogenesis of lysosomal organelles complex 1 subunit 5): part of, IEA
- WASHC4 (WASH complex subunit 4): colocalizes with, IEA
- DTNBP1 (dystrobrevin binding protein 1): part of, ISS; IBA
- BLOC1S3 (biogenesis of lysosomal organelles complex 1 subunit 3): part of, ISS; IBA; IEA
- SNAPIN (SNAP associated protein): part of, IEA
- SNAP47 (synaptosome associated protein 47): colocalizes with, IDA PMID:19546860

GO term: BLOC-1 complex
A protein complex required for the biogenesis of specialized organelles of the endosomal-lysosomal system, such as melanosomes and platelet dense granules. Many of the protein subunits are conserved between mouse and human; the mouse complex contains the Pallidin, Muted, Cappuccino, Dysbindin, Snapin, BLOS1, BLOS2, AND BLOS3 proteins.
Identifier: GO:0031083
Parent terms: is a BLOC complex
